# interleukin-22-mediated signaling pathway

Organism: Gallus gallus
Source: Gene Ontology annotations
Aspect: biological process
Evidence codes: IEA electronic annotation

The series of molecular signals initiated by interleukin-22 binding to its receptor on the surface of a target cell, and ending with the regulation of a downstream cellular process, e.g. transcription.

Genes annotated directly (2):
- IL22RA1 (interleukin 22 receptor subunit alpha 1): involved in, IEA
- IL22RA2 (interleukin 22 receptor subunit alpha 2): involved in, IEA

Identifier: GO:0140865
Synonyms: IL-22-mediated signaling pathway; interleukin-22-mediated signalling pathway
Parent terms: is a cytokine-mediated signaling pathway
